# 1-Methyl-3-isobutylxanthine

Organism: Homo sapiens
Source: Harmonizome dataset CTD Gene-Chemical Interactions
Set type: chemical
Association: gene-chemical associations by manual literature curation
Measurement: association by literature curation

Genes (49):
- CYP1B1 (cytochrome P450 family 1 subfamily B member 1)
- IL5 (interleukin 5)
- CGA (glycoprotein hormones, alpha polypeptide)
- MAPK3 (mitogen-activated protein kinase 3)
- PDE7A (phosphodiesterase 7A)
- ACACA (acetyl-CoA carboxylase alpha)
- PPARG (peroxisome proliferator activated receptor gamma)
- SREBF1 (sterol regulatory element binding transcription factor 1)
- KCNH2 (potassium voltage-gated channel subfamily H member 2)
- ADCYAP1 (adenylate cyclase activating polypeptide 1)
- PNPLA6 (patatin like domain 6, lysophospholipase)
- CYP1A2 (cytochrome P450 family 1 subfamily A member 2)
- CACNA1I (calcium voltage-gated channel subunit alpha1 I)
- IRS1 (insulin receptor substrate 1)
- SCNN1B (sodium channel epithelial 1 subunit beta)
- PDE5A (phosphodiesterase 5A)
- PDE7B (phosphodiesterase 7B)
- GCG (glucagon)
- RAF1 (Raf-1 proto-oncogene, serine/threonine kinase)
- F2 (coagulation factor II, thrombin)
- CGB3 (chorionic gonadotropin subunit beta 3)
- TGFB1 (transforming growth factor beta 1)
- LHB (luteinizing hormone subunit beta)
- SCNN1G (sodium channel epithelial 1 subunit gamma)
- PDE11A (phosphodiesterase 11A)
- MAP2K1 (mitogen-activated protein kinase kinase 1)
- INSR (insulin receptor)
- SCG2 (secretogranin II)
- CREB1 (cAMP responsive element binding protein 1)
- GPD1 (glycerol-3-phosphate dehydrogenase 1)
- IL2RA (interleukin 2 receptor subunit alpha)
- SCNN1A (sodium channel epithelial 1 subunit alpha)
- MAPK1 (mitogen-activated protein kinase 1)
- GAST (gastrin)
- SPP1 (secreted phosphoprotein 1)
- SLC5A5 (solute carrier family 5 member 5)
- CACNA1G (calcium voltage-gated channel subunit alpha1 G)
- INS (insulin)
- PRKAA1 (protein kinase AMP-activated catalytic subunit alpha 1)
- ADRA1A (adrenoceptor alpha 1A)
- EGF (epidermal growth factor)
- CEBPA (CCAAT enhancer binding protein alpha)
- XIAP (X-linked inhibitor of apoptosis)
- HRH1 (histamine receptor H1)
- ADRB2 (adrenoceptor beta 2)
- CFTR (CF transmembrane conductance regulator)
- FSHB (follicle stimulating hormone subunit beta)
- ADRB1 (adrenoceptor beta 1)
- CACNA1H (calcium voltage-gated channel subunit alpha1 H)

Link: http://ctdbase.org/detail.go?type=chem&acc=D015056
